Organism: Arabidopsis thaliana
Source: AGRIS AtRegNet

Confirmed direct targets, activated, PMID 27597774 (1):
- YUC5 (Flavin-binding monooxygenase family protein)

Transcription factor: TCP4 (AT3G15030)
